Organism: Homo sapiens
Source: Harmonizome dataset GO Molecular Function Annotations
Set type: molecular function
Association: gene-molecular function associations from curated gene annotations
Measurement: association by literature curation

Genes (42):
- DUSP6 (dual specificity phosphatase 6)
- DUSP4 (dual specificity phosphatase 4)
- SSH1 (slingshot protein phosphatase 1)
- STYXL1 (serine/threonine/tyrosine interacting like 1)
- CDC14B (cell division cycle 14B)
- EYA3 (EYA transcriptional coactivator and phosphatase 3)
- DUSP18 (dual specificity phosphatase 18)
- PTPDC1 (protein tyrosine phosphatase domain containing 1)
- CDKN3 (cyclin dependent kinase inhibitor 3)
- DUSP2 (dual specificity phosphatase 2)
- DUSP10 (dual specificity phosphatase 10)
- DUSP9 (dual specificity phosphatase 9)
- DUSP5 (dual specificity phosphatase 5)
- DUSP11 (dual specificity phosphatase 11)
- DUSP15 (dual specificity phosphatase 15)
- DUSP16 (dual specificity phosphatase 16)
- DUSP1 (dual specificity phosphatase 1)
- DUSP14 (dual specificity phosphatase 14)
- SSH2 (slingshot protein phosphatase 2)
- DUSP26 (dual specificity phosphatase 26)
- CDC14A (cell division cycle 14A)
- RNGTT (RNA guanylyltransferase and 5'-phosphatase)
- DUSP29 (dual specificity phosphatase 29)
- TPTE (transmembrane phosphatase with tensin homology)
- TPTE2 (transmembrane phosphoinositide 3-phosphatase and tensin homolog 2)
- SBF1 (SET binding factor 1)
- PTPMT1 (protein tyrosine phosphatase mitochondrial 1)
- DUSP7 (dual specificity phosphatase 7)
- DUSP8 (dual specificity phosphatase 8)
- DUSP12 (dual specificity phosphatase 12)
- MTMR2 (myotubularin related protein 2)
- SSH3 (slingshot protein phosphatase 3)
- PTEN (phosphatase and tensin homolog)
- DUSP28 (dual specificity phosphatase 28)
- DUSP21 (dual specificity phosphatase 21)
- STYXL2 (serine/threonine/tyrosine interacting like 2)
- DUSP3 (dual specificity phosphatase 3)
- DUSP22 (dual specificity phosphatase 22)
- DUSP19 (dual specificity phosphatase 19)
- DUSP13B (dual specificity phosphatase 13B)
- DUSP23 (dual specificity phosphatase 23)
- STYX (serine/threonine/tyrosine interacting protein)

Gene list: protein tyrosine/serine/threonine phosphatase activity
Catalysis of the reactions: protein serine + H2O = protein serine + phosphate; protein threonine phosphate + H2O = protein threonine + phosphate; and protein tyrosine phosphate + H2O = protein tyrosine + phosphate. (Gene Ontology, GO_0008138)
Link: http://amigo.geneontology.org/amigo/term/GO:0008138
